abnormal negative regulation of transcription by glucose
Schizosaccharomyces pombe, PomBase single-locus phenotype annotations

A cellular process phenotype observed in the vegetative growth phase of the life cycle in which negative regulation of transcription by glucose (glucose repression) is abnormal. For example, specific genes that are normally not transcribed in the presence of glucose may be transcribed in the mutant.

Identifier: FYPO:0000044
Synonyms: abnormal glucose repression; abnormal glucose repression during vegetative growth; abnormal negative regulation of transcription by glucose during vegetative growth; glucose repression defects
Parent terms: is a abnormal negative regulation of transcription during vegetative growth; is a cellular response phenotype during vegetative growth
Child terms with annotated genes: decreased negative regulation of transcription by glucose (16); increased negative regulation of transcription by glucose (1)

Genes whose perturbation gives this phenotype (12):
- cyr1 (adenylate cyclase): git2-1 (partial_nucleotide_deletion, Not assayed or wild type, transcript expression level) PMID:1849107; git2-210 (unknown, Not assayed or wild type, transcript expression level) PMID:1849107
- git1 (C2 domain protein Git1): git1-1 (nucleotide_insertion, Not assayed or wild type, transcript expression level) PMID:1849107
- git3 (G-protein-coupled receptor Git3): git3-200 (unknown, Not assayed or wild type, transcript expression level) PMID:1849107
- git5 (G protein beta subunit Git5): git5-75 (unknown, Not assayed or wild type, transcript expression level) PMID:1849107
- git7 (co-chaperone Git7): git7-235 (amino_acid_mutation, Not assayed or wild type, transcript expression level) PMID:1849107
- gpa2 (heterotrimeric G protein alpha-2 subunit Gpa2): git8-60 (amino_acid_mutation, Not assayed or wild type, transcript expression level) PMID:1849107
- hsp90 (Hsp90 chaperone): git10-201 (amino_acid_mutation, Not assayed or wild type, transcript expression level) PMID:1849107; git10-201 (amino_acid_mutation, Not assayed or wild type, reporter gene assay) PMID:18430926
- odr1 (haloacid dehalogenase-like hydrolase): odr1delta (deletion, reporter gene assay) PMID:27481777; odr1+ (wild_type, Overexpression, reporter gene assay) PMID:27481777
- pho7 (transcription factor Pho1): pho7delta (deletion, reporter gene assay) PMID:27481777
- pka1 (cAMP-dependent protein kinase catalytic subunit Pka1): git6-261 (unknown, Not assayed or wild type, transcript expression level) PMID:1849107
- snf5 (SWI/SNF complex subunit Snf5): snf5delta (deletion, reporter gene assay) PMID:27481777
- ypa1 (type 2A protein phosphatase regulator): ypa1delta (deletion, reporter gene assay) PMID:27481777

Further genes annotated to more specific terms (8):
asf1, clc1, git11, lkh1, pas1, scr1, tup11, tup12
